regulation of transcription involved in G1/S transition of mitotic cell cycle (GO:0000083)
Homo sapiens, miEAA, GO Annotations indirect mature

microRNAs (487):
hsa-miR-580-3p, hsa-miR-574-5p, hsa-miR-493-5p, hsa-miR-6819-3p, hsa-let-7f-5p, hsa-miR-215-5p, hsa-miR-3613-3p, hsa-miR-5695, hsa-miR-5001-3p, hsa-miR-5683, hsa-miR-496, hsa-miR-3190-3p, hsa-miR-1227-3p, hsa-miR-21-5p, hsa-miR-511-5p, hsa-miR-8063, hsa-miR-149-3p, hsa-miR-936, hsa-miR-548l, hsa-miR-6856-5p, hsa-miR-33a-5p, hsa-miR-6791-3p, hsa-miR-26b-5p, hsa-miR-6738-5p, hsa-miR-4514,
hsa-miR-520d-3p, hsa-miR-1257, hsa-miR-3935, hsa-miR-501-5p, hsa-miR-520a-3p, hsa-miR-205-5p, hsa-miR-619-3p, hsa-miR-3925-5p, hsa-miR-16-1-3p, hsa-miR-211-5p, hsa-miR-758-3p, hsa-miR-4251, hsa-miR-548y, hsa-miR-665, hsa-miR-329-3p, hsa-miR-6780b-5p, hsa-miR-5192, hsa-miR-4301, hsa-miR-6515-3p, hsa-miR-6783-5p, hsa-miR-1914-3p, hsa-miR-520a-5p, hsa-miR-4510, hsa-miR-548z, hsa-miR-5010-3p,
hsa-miR-6731-5p, hsa-miR-379-3p, hsa-miR-6756-3p, hsa-miR-24-3p, hsa-miR-629-5p, hsa-miR-4646-5p, hsa-miR-4534, hsa-miR-4324, hsa-miR-548am-5p, hsa-miR-6883-5p, hsa-miR-2355-5p, hsa-miR-4533, hsa-miR-202-3p, hsa-miR-6832-5p, hsa-miR-6838-5p, hsa-miR-1827, hsa-miR-4455, hsa-let-7c-3p, hsa-miR-192-5p, hsa-miR-330-3p, hsa-miR-6807-3p, hsa-miR-106b-5p, hsa-miR-6872-3p, hsa-miR-6742-3p, hsa-miR-4278,
hsa-miR-200a-3p, hsa-miR-548s, hsa-miR-6758-5p, hsa-let-7f-2-3p, hsa-miR-6733-5p, hsa-miR-3926, hsa-miR-3127-3p, hsa-miR-374b-3p, hsa-miR-3612, hsa-miR-31-3p, hsa-miR-2467-3p, hsa-miR-3620-3p, hsa-miR-548ap-5p, hsa-miR-98-5p, hsa-miR-3134, hsa-miR-548ay-5p, hsa-miR-548d-3p, hsa-miR-383-5p, hsa-miR-214-5p, hsa-miR-5187-5p, hsa-miR-519d-3p, hsa-miR-455-3p, hsa-miR-302b-3p, hsa-miR-559, hsa-miR-4644,
hsa-miR-3622b-3p, hsa-miR-6862-3p, hsa-miR-4469, hsa-miR-4797-5p, hsa-miR-6127, hsa-miR-6741-3p, hsa-miR-548bb-3p, hsa-miR-6504-3p, hsa-miR-1249-5p, hsa-miR-4685-3p, hsa-miR-6781-3p, hsa-miR-4722-5p, hsa-miR-34a-5p, hsa-miR-3678-3p, hsa-miR-302b-5p, hsa-miR-3144-3p, hsa-miR-30c-5p, hsa-miR-7851-3p, hsa-miR-373-3p, hsa-miR-1343-3p, hsa-miR-362-3p, hsa-miR-6825-5p, hsa-miR-6782-5p, hsa-miR-4765, hsa-miR-6785-5p,
hsa-miR-3664-5p, hsa-miR-5692b, hsa-miR-4283, hsa-miR-6799-3p, hsa-miR-548aq-5p, hsa-miR-939-5p, hsa-miR-26a-5p, hsa-miR-6516-3p, hsa-miR-4311, hsa-miR-874-3p, hsa-miR-4725-3p, hsa-miR-1244, hsa-miR-126-3p, hsa-miR-520e-3p, hsa-miR-3680-3p, hsa-miR-548c-5p, hsa-miR-4713-5p, hsa-miR-4728-5p, hsa-miR-498-5p, hsa-miR-4280, hsa-miR-507, hsa-miR-3668, hsa-miR-5194, hsa-miR-1324, hsa-miR-3143,
hsa-miR-548ac, hsa-miR-759, hsa-miR-302d-3p, hsa-miR-3606-3p, hsa-miR-6727-3p, hsa-miR-93-5p, hsa-miR-200c-3p, hsa-miR-6771-5p, hsa-miR-3938, hsa-miR-6765-3p, hsa-miR-32-5p, hsa-miR-6734-5p, hsa-miR-6871-5p, hsa-miR-1245a, hsa-miR-650, hsa-let-7b-5p, hsa-miR-4719, hsa-miR-4433b-3p, hsa-miR-4715-3p, hsa-miR-4739, hsa-miR-6846-5p, hsa-miR-6083, hsa-miR-4698, hsa-miR-877-3p, hsa-miR-199a-3p,
hsa-miR-3188, hsa-miR-8076, hsa-miR-185-5p, hsa-miR-660-3p, hsa-miR-940, hsa-miR-513a-3p, hsa-miR-6798-5p, hsa-miR-873-3p, hsa-miR-744-5p, hsa-miR-944, hsa-miR-222-5p, hsa-miR-548h-3p, hsa-miR-30a-5p, hsa-miR-6797-5p, hsa-miR-4756-5p, hsa-miR-7114-5p, hsa-miR-4794, hsa-miR-8082, hsa-miR-4772-5p, hsa-miR-4643, hsa-miR-31-5p, hsa-miR-4685-5p, hsa-miR-193b-3p, hsa-miR-5571-5p, hsa-miR-503-5p,
hsa-miR-181b-5p, hsa-miR-497-3p, hsa-miR-4638-5p, hsa-miR-6839-3p, hsa-miR-6783-3p, hsa-miR-96-3p, hsa-miR-3924, hsa-miR-548i, hsa-miR-302e, hsa-miR-4740-3p, hsa-miR-548ad-5p, hsa-miR-199b-3p, hsa-miR-3908, hsa-miR-7113-3p, hsa-let-7a-3p, hsa-miR-548d-5p, hsa-miR-6893-5p, hsa-miR-134-3p, hsa-miR-6739-5p, hsa-miR-548w, hsa-miR-548ae-5p, hsa-miR-92a-3p, hsa-miR-30d-5p, hsa-miR-2115-3p, hsa-miR-6516-5p,
hsa-miR-590-3p, hsa-miR-4524b-5p, hsa-miR-511-3p, hsa-miR-3911, hsa-miR-3175, hsa-miR-595, hsa-miR-17-5p, hsa-miR-380-3p, hsa-miR-6837-5p, hsa-miR-1307-3p, hsa-miR-6129, hsa-miR-643, hsa-let-7i-5p, hsa-miR-4695-3p, hsa-miR-1185-1-3p, hsa-miR-6805-5p, hsa-miR-6747-5p, hsa-miR-5011-5p, hsa-miR-548a-5p, hsa-miR-145-3p, hsa-miR-4802-5p, hsa-miR-548ah-5p, hsa-miR-548as-5p, hsa-miR-569, hsa-miR-3158-5p,
hsa-miR-4668-5p, hsa-miR-5586-3p, hsa-let-7g-5p, hsa-miR-217-5p, hsa-miR-365a-5p, hsa-miR-6829-3p, hsa-miR-3679-3p, hsa-miR-141-3p, hsa-miR-483-5p, hsa-miR-5003-5p, hsa-miR-603, hsa-miR-3150a-3p, hsa-miR-4692, hsa-miR-3173-5p, hsa-miR-548bb-5p, hsa-miR-4254, hsa-miR-6794-5p, hsa-miR-424-5p, hsa-miR-22-3p, hsa-miR-548ar-5p, hsa-miR-28-3p, hsa-miR-4428, hsa-miR-411-5p, hsa-miR-4306, hsa-miR-223-3p,
hsa-miR-1226-5p, hsa-miR-3622a-3p, hsa-miR-411-3p, hsa-miR-3941, hsa-miR-6877-3p, hsa-miR-410-3p, hsa-miR-204-3p, hsa-miR-20a-5p, hsa-miR-2113, hsa-miR-323a-5p, hsa-miR-369-3p, hsa-miR-1304-3p, hsa-miR-6778-3p, hsa-miR-1343-5p, hsa-miR-484, hsa-miR-6888-5p, hsa-miR-4495, hsa-miR-6882-5p, hsa-miR-15a-5p, hsa-miR-5006-3p, hsa-miR-3129-5p, hsa-miR-6752-3p, hsa-miR-372-3p, hsa-miR-6731-3p, hsa-miR-4270,
hsa-miR-3157-5p, hsa-miR-8079, hsa-miR-543, hsa-miR-520c-3p, hsa-miR-6833-5p, hsa-miR-5580-5p, hsa-miR-376a-2-5p, hsa-miR-7845-5p, hsa-miR-6732-5p, hsa-miR-211-3p, hsa-miR-15b-5p, hsa-miR-4722-3p, hsa-miR-30e-5p, hsa-miR-466, hsa-miR-135a-5p, hsa-miR-6784-3p, hsa-miR-6867-5p, hsa-miR-1976, hsa-miR-4446-3p, hsa-miR-1260a, hsa-miR-548av-5p, hsa-let-7a-5p, hsa-miR-155-5p, hsa-miR-520f-3p, hsa-miR-374a-5p,
hsa-miR-939-3p, hsa-miR-302c-3p, hsa-miR-548ab, hsa-miR-526b-3p, hsa-miR-4287, hsa-miR-423-5p, hsa-miR-644a, hsa-miR-876-3p, hsa-miR-222-3p, hsa-miR-4772-3p, hsa-miR-450b-5p, hsa-miR-6728-5p, hsa-miR-548p, hsa-let-7e-5p, hsa-miR-204-5p, hsa-miR-6834-5p, hsa-miR-1185-2-3p, hsa-miR-6514-5p, hsa-miR-8485, hsa-miR-23b-3p, hsa-miR-1306-5p, hsa-miR-8085, hsa-miR-3156-3p, hsa-miR-629-3p, hsa-miR-4524a-5p,
hsa-miR-497-5p, hsa-miR-361-5p, hsa-miR-8054, hsa-miR-92b-3p, hsa-miR-4755-5p, hsa-miR-6754-5p, hsa-miR-9-3p, hsa-miR-580-5p, hsa-miR-4768-3p, hsa-miR-1321, hsa-miR-195-5p, hsa-miR-20b-5p, hsa-miR-4703-3p, hsa-miR-193a-3p, hsa-miR-2110, hsa-miR-544a, hsa-miR-1252-3p, hsa-miR-3177-5p, hsa-miR-664a-5p, hsa-miR-376c-3p, hsa-miR-331-3p, hsa-let-7d-5p, hsa-miR-1303, hsa-miR-3148, hsa-miR-374b-5p,
hsa-miR-4747-5p, hsa-miR-548au-5p, hsa-miR-196b-5p, hsa-miR-4538, hsa-miR-3199, hsa-miR-125b-5p, hsa-miR-29a-5p, hsa-miR-3184-5p, hsa-miR-6760-5p, hsa-miR-4451, hsa-miR-3140-5p, hsa-miR-4506, hsa-miR-4458, hsa-miR-6890-3p, hsa-miR-4279, hsa-let-7c-5p, hsa-miR-3650, hsa-miR-548k, hsa-miR-539-5p, hsa-miR-6840-3p, hsa-miR-769-5p, hsa-miR-6836-3p, hsa-miR-8052, hsa-miR-4796-3p, hsa-miR-6736-3p,
hsa-miR-4716-3p, hsa-miR-623, hsa-miR-576-3p, hsa-miR-20a-3p, hsa-miR-3646, hsa-miR-3611, hsa-miR-139-3p, hsa-miR-23a-5p, hsa-miR-5692c, hsa-miR-6873-5p, hsa-miR-365b-5p, hsa-miR-3153, hsa-miR-6747-3p, hsa-miR-646, hsa-miR-302d-5p, hsa-miR-3180-5p, hsa-miR-5196-5p, hsa-miR-218-5p, hsa-miR-203a-3p, hsa-miR-2682-3p, hsa-miR-196a-5p, hsa-miR-525-5p, hsa-miR-7113-5p, hsa-miR-103a-3p, hsa-miR-6130,
hsa-miR-4271, hsa-miR-4789-3p, hsa-miR-146b-3p, hsa-miR-548o-5p, hsa-miR-1260b, hsa-miR-6133, hsa-miR-8074, hsa-miR-130b-3p, hsa-miR-6808-5p, hsa-miR-190a-3p, hsa-miR-4669, hsa-miR-18a-3p, hsa-miR-548j-5p, hsa-miR-6848-5p, hsa-miR-548h-5p, hsa-miR-4284, hsa-miR-6746-5p, hsa-miR-6852-5p, hsa-miR-4453, hsa-miR-4773, hsa-miR-935, hsa-miR-101-5p, hsa-miR-4441, hsa-miR-6867-3p, hsa-miR-23b-5p,
hsa-miR-6830-3p, hsa-miR-6832-3p, hsa-miR-4666a-5p, hsa-miR-147a, hsa-miR-16-5p, hsa-miR-429, hsa-miR-7-5p, hsa-miR-143-5p, hsa-miR-548b-5p, hsa-miR-513c-3p, hsa-miR-302a-3p, hsa-miR-6829-5p, hsa-miR-4500, hsa-miR-200b-3p, hsa-miR-6865-3p, hsa-miR-3657, hsa-miR-7976, hsa-miR-320a-3p, hsa-miR-875-5p, hsa-miR-335-5p, hsa-miR-557, hsa-miR-4308, hsa-miR-4645-3p, hsa-miR-1-3p, hsa-miR-6763-5p,
hsa-miR-30b-5p, hsa-miR-504-5p, hsa-miR-548ak, hsa-miR-10a-5p, hsa-miR-188-3p, hsa-miR-520b-3p, hsa-miR-142-3p, hsa-miR-106a-5p, hsa-miR-1228-3p, hsa-miR-4673, hsa-miR-3609, hsa-miR-342-3p
